Organism: Canis lupus familiaris
Source: Gene Ontology annotations
Aspect: biological process
Evidence codes: IEA electronic annotation; ISS sequence or structural similarity

Genes annotated directly (3):
- EGR3 (early growth response 3): involved in, IEA
- VEGFA (vascular endothelial growth factor A): involved in, ISS
- RAB13 (RAB13, member RAS oncogene family): involved in, ISS

Further genes annotated to more specific terms (1):
- CXCL13 (C-X-C motif chemokine ligand 13)

GO term: endothelial cell chemotaxis
The directed movement of an endothelial cell guided by a specific chemical concentration gradient. Movement may be towards a higher concentration (positive chemotaxis) or towards a lower concentration (negative chemotaxis).
Identifier: GO:0035767
Parent terms: is a endothelial cell migration; is a cell chemotaxis
Child terms with annotated genes: endothelial cell chemotaxis to fibroblast growth factor (1)
